Organism: Macaca mulatta
Source: Gene Ontology annotations
Aspect: biological process
Evidence codes: IEA electronic annotation

Genes annotated directly (3):
- PYROXD1 (pyridine nucleotide-disulphide oxidoreductase domain 1): involved in, IEA
- RTCB (RNA 2',3'-cyclic phosphate and 5'-OH ligase): involved in, IEA
- TSLIG1 (tRNA splicing ligase complex subunit 1): involved in, IEA

GO term: tRNA exon ligation
An RNA exon ligation process that rejoins two exons of a pre-tRNA which has had the intron removed.
Identifier: GO:0000968
Parent terms: is a RNA exon ligation; part of tRNA splicing, via endonucleolytic cleavage and ligation
